insulin receptor activity
Mus musculus, Gene Ontology annotations

Combining with insulin receptor ligand and transmitting the signal across the plasma membrane to initiate a change in cell activity.

Identifier: GO:0005009
Synonyms: insulin-activated receptor activity
Parent terms: is a transmembrane receptor protein tyrosine kinase activity; is a protein-hormone receptor activity
Aspect: molecular function
Evidence codes: IBA biological aspect of ancestor; IDA direct assay; IEA electronic annotation; ISO sequence orthology; ISS sequence or structural similarity

Genes annotated directly (4):
- Igf1r (insulin-like growth factor I receptor): enables, IBA
- Insr (insulin receptor): enables, IDA (part of insulin receptor signaling pathway) PMID:23886629; IDA (occurs in plasma membrane) PMID:2557333; IDA (part of insulin receptor signaling pathway; occurs in plasma membrane) PMID:35248691; ISS; 3 more
- Insrr (insulin receptor-related receptor): enables, IBA
- Mup1 (major urinary protein 1): enables, IDA PMID:19258313

Genes annotated directly: enables, ISS (5):
Mup4, Mup11, Mup5, Mup3, Mup2
